Organism: Xenopus laevis
Source: Gene Ontology annotations
Aspect: biological process
Evidence codes: IEA electronic annotation; IMP mutant phenotype

Genes annotated directly (1):
- foxh1.L (forkhead box H1 L homeolog): acts upstream of or within, IMP PMID:11937490

Genes annotated directly: acts upstream of or within, IEA (4):
acvr1.L, acvr1.S, acvr1b.L, acvr1b.S

Further genes annotated to more specific terms (1):
nodal1.L

GO term: activin receptor signaling pathway
The series of molecular signals initiated by an extracellular ligand binding to an activin receptor on the surface of a target cell, and ending with the regulation of a downstream cellular process, e.g. transcription.
Identifier: GO:0032924
Synonyms: activin receptor signalling pathway
Parent terms: is a transforming growth factor beta receptor superfamily signaling pathway
Child terms with annotated genes: nodal signaling pathway (1)
